GO term: K48-linked polyubiquitin modification-dependent protein binding
Species: Canis lupus familiaris
Database: Gene Ontology annotations
Description: Binding to a protein upon poly-ubiquitination formed by linkages between lysine residues at position 48 in the target protein.
Identifier: GO:0036435
Parent terms: is a polyubiquitin modification-dependent protein binding
Aspect: molecular function
Evidence codes: IBA biological aspect of ancestor; IEA electronic annotation

Genes annotated directly (1):
- RNF31 (ring finger protein 31): enables, IBA; IEA

Genes annotated directly: enables, IEA (8):
- IKBKE (inhibitor of nuclear factor kappa B kinase subunit epsilon)
- MINDY1 (MINDY lysine 48 deubiquitinase 1)
- MINDY2 (MINDY lysine 48 deubiquitinase 2)
- UBQLN4 (ubiquilin 4)
- UBXN1 (UBX domain protein 1)
- UFD1 (ubiquitin recognition factor in ER associated degradation 1)
- VCP (valosin containing protein)
- ZFAND2B (zinc finger AN1-type containing 2B)
